cellular response to serotonin
Mus musculus, Gene Ontology annotations

Any process that results in a change in state or activity of a cell (in terms of movement, secretion, enzyme production, gene expression, etc.) as a result of a serotonin stimulus.

Identifier: GO:1904015
Parent terms: is a cellular response to monoamine stimulus; is a cellular response to oxygen-containing compound; is a response to serotonin
Aspect: biological process
Evidence codes: IEA electronic annotation; ISO sequence orthology; ISS sequence or structural similarity

Genes annotated directly (3):
- Htr2b (5-hydroxytryptamine (serotonin) receptor 2B): involved in, ISO
- Mbd2 (methyl-CpG binding domain protein 2): involved in, IEA
- Tgm2 (transglutaminase 2, C polypeptide): involved in, ISS; IEA; ISO
